PMC3470785-NIHMS377161-supplement-14.pdf-58-VDR VDR
Homo sapiens, Enrichr library Rummagene transcription factors

Study: PMC3470785
Set type: gene sets mined from supplementary tables of open-access papers
Resource: https://rummagene.com/

Genes (27):
- AMT (aminomethyltransferase)
- CHD1 (chromodomain helicase DNA binding protein 1)
- CHGB (chromogranin B)
- CHKA (choline kinase alpha)
- CPT2 (carnitine palmitoyltransferase 2)
- CTIF (cap binding complex dependent translation initiation factor)
- EDNRB (endothelin receptor type B)
- FADS3 (fatty acid desaturase 3)
- FARS2 (phenylalanyl-tRNA synthetase 2, mitochondrial)
- LOX (lysyl oxidase)
- PIK3C3 (phosphatidylinositol 3-kinase catalytic subunit type 3)
- PIM2 (Pim-2 proto-oncogene, serine/threonine kinase)
- PMAIP1 (phorbol-12-myristate-13-acetate-induced protein 1)
- PPP1R3C (protein phosphatase 1 regulatory subunit 3C)
- PSMB9 (proteasome 20S subunit beta 9)
- RGS14 (regulator of G protein signaling 14)
- S100A2 (S100 calcium binding protein A2)
- SGSH (N-sulfoglucosamine sulfohydrolase)
- SKI (SKI proto-oncogene)
- SORBS2 (sorbin and SH3 domain containing 2)
- STK11 (serine/threonine kinase 11)
- SYNGR1 (synaptogyrin 1)
- TEAD4 (TEA domain transcription factor 4)
- TK2 (thymidine kinase 2)
- VDR (vitamin D receptor)
- VPS37A (VPS37A subunit of ESCRT-I)
- ZNF518A (zinc finger protein 518A)
